# bleb assembly (GO:0032060)

Organism: Rattus norvegicus
Source: miEAA, GO Annotations indirect mature

microRNAs (2):
- rno-miR-29a-3p
- rno-miR-9a-5p
